# Babesiosis

Organism: Homo sapiens
Source: Enrichr library Rare Diseases AutoRIF Gene Lists
Set type: genes associated with a disease
Resource: https://amp.pharm.mssm.edu/geneshot/

Genes (159):
ABO, ABR, ACACA, ACD, ACTB, ADA, ADGRE1, APC, APP, AQP2, ARC, BAD, BCR, C2, C3, C5, C6, C7, C9, CA1, CA2, CA6, CARS1, CAST, CCL2,
CCS, CCT7, CD14, CD1D, CD2, CD36, CD4, CD40, CD48, CD5, CD69, CD80, CD86, CDK1, CDK2, CNP, COIL, CRP, CRPPA, CYP3A4, CYP3A5, DAO, DAP, DDT, DHODH,
DTNB, EPO, F2, F3, FDPS, FOXP3, G6PD, GABRE, GALE, GAN, GAPDH, GDA, GLA, GPI, GPT, GSC, GYPA, GYPB, HBB, HLA-DRB3, HMBS, HMGB1, HMOX1, HP, ICAM1,
ICAM3, IK, IL10, IL15, IL17C, IL18, INHA, ITCH, ITPA, KARS1, KCP, KDR, KIT, KY, LAT, LEP, LPA, LTB, MAK, MAL, MARCO, MARS1, MBP, MCAM, METAP1,
MGP, MLN, MN1, MSC, MSN, MT-CYB, MUSK, MYB, NOS2, OTC, PALM, PAM, PARVA, PHB1, PIP, POLH, POLI, POMC, PON1, PROCR, PRX, PTGS2, RAN, RBM7, RECK,
REL, REN, REV1, RHO, RPA4, RPL4, RPS8, SCD, SLA, SP4, SPR, SRI, STAR, STAT4, STAT5B, STS, TAFAZZIN, TANK, TARS1, TAT, TBP, TCP1, TFPI, TG, TGFB1,
THBS1, TLR2, TLR4, TNF, TNR, TYR, VIP, VIT, VWF
